# pentose-phosphate shunt, non-oxidative branch

Organism: Canis lupus familiaris
Source: Gene Ontology annotations
Aspect: biological process
Evidence codes: IBA biological aspect of ancestor; IEA electronic annotation

The branch of the pentose-phosphate shunt which does not involve oxidation reactions. It comprises a series of sugar phosphate interconversions, starting with ribulose 5-P and producing fructose 6-P and glyceraldehyde 3-P.

Genes annotated directly (5):
- RPE (ribulose-5-phosphate-3-epimerase): involved in, IBA
- RPIA (ribose 5-phosphate isomerase A): involved in, IEA; IBA
- SHPK (sedoheptulokinase): involved in, IBA; IEA
- TALDO1 (transaldolase 1): involved in, IEA
- TKT (transketolase): involved in, IBA; IEA

Identifier: GO:0009052
Synonyms: pentose phosphate pathway, non-oxidative branch; pentose phosphate shunt, non-oxidative branch; pentose-phosphate pathway, non-oxidative branch
Parent terms: is a generation of precursor metabolites and energy; is a glyceraldehyde-3-phosphate metabolic process; part of pentose-phosphate shunt
